GO term: actin cytoskeleton
Species: Nakaseomyces glabratus CBS 138
Database: Gene Ontology annotations
Description: The part of the cytoskeleton (the internal framework of a cell) composed of actin and associated proteins. Includes actin cytoskeleton-associated complexes.
Identifier: GO:0015629
Parent terms: is a cytoskeleton
Child terms with annotated genes: F-actin capping protein complex (1); myosin complex (5); cortical actin cytoskeleton (38); actin filament bundle (3); actin body (2); mating projection actin fusion focus (7)
Aspect: cellular component
Evidence codes: IEA electronic annotation

Genes annotated directly (1):
- COF1 (cofilin): located in, IEA

Further genes annotated to more specific terms (45):
- CAGL0F05269g
- CAGL0L08338g
- CAGL0G06754g
- CAGL0A03718g
- CAGL0G04895g
- CAGL0F07491g
- CAGL0G06336g
- FKS1 (1,3-beta-D-glucan synthase)
- CAGL0K01595g
- CAGL0K03487g
- CAGL0H06281g
- CAGL0I01188g
- CAGL0D01474g
- ACT1 (actin)
- CAGL0M10153g
- CAGL0J08206g
- CAGL0H10120g
- CAGL0H00891g
- CAGL0M01650g
- CAGL0K01133g
- CAGL0G10065g
- CAGL0I09218g
- CAGL0I09064g
- CAP2 (F-actin-capping protein subunit beta)
- CAGL0F05885g
- CAGL0E03564g
- CAGL0F01397g
- CAGL0F00671g
- CAGL0H10516g
- CAGL0A03872g
- CAGL0B02035g
- CNA1
- BMH1(B)
- CAGL0I00484g
- CAGL0D05808g
- CAGL0F00275g
- CAGL0I08833g
- CAGL0K02783g
- MYO3 (myosin family protein)
- CAGL0G03047g
- CAGL0J00693g
- CRN1 (coronin)
- CAGL0M04565g
- RAS1 (Ras family GTPase RAS1)
- CAGL0M12595g
